Organism: Homo sapiens
Source: Enrichr library Rummagene signatures
Set type: gene sets mined from supplementary tables of open-access papers
Resource: https://rummagene.com/

Labelled down (180):
ABCA8, ADSS1, AGBL5, AHNAK, AHNAK2, AIF1L, ALDH1B1, AMY1A, AMY1B, AMY1C, AMY2A, AMY2B, ANAPC16, ANG, ANTXR2, ANXA11, AOC3, BEND7, BLTP3B, CA3, CAB39L, CALCOCO2, CAP2, CAPN2, CAV2,
CAVIN2, CCDC171, CDO1, CFAP69, CIDEA, CKMT2, CLN3, CNKSR3, CNP, COX7A1, CREB5, CRTAP, CRYAB, CSRP2, CTF1, DCUN1D4, DHX58, DKK3, DMPK, DNAJB12, DNAJB6, DOCK11, DSTN, DTNA, DUSP12,
EEF2K, EHD2, EID1, EIF3C, EIF3CL, FABP3, FAM178B, FAM20B, FAXDC2, FBLN2, FBXL2, FBXO22, FHL1, FHL5, FILIP1, FLNC, FLYWCH1, FOXD4, FOXD4L1, FOXD4L3, FOXD4L4, FOXD4L5, FOXD4L6, FRK, FXYD1,
FZD2, GAS2L3, GAS7, GCK, GHR, GLI1, GNRH1, GSTM1, GSTM5, H2AJ, HINT3, HNMT, HOGA1, HRCT1, HSPB2, HSPB6, HSPB8, HYAL1, ICE2, IL15, IMMP2L, IQCE, ITGA8, KANK4, KCNAB1,
KCNK12, KCNMB4, KCTD10, KCTD9, KDM3A, LDAF1, LMO7, LMOD1, LURAP1, MAOA, MECR, MEOX2, MFAP5, MROH7, MTMR11, MXRA7, MYH11, MYOM1, NEK3, NGEF, NR1D1, NSD3, NUDT16, ORC2, PACRGL,
PDE1B, PDK3, PGM5, PKD2, PLA2G2A, PPIE, PRKAA1, PRKD1, PROSER2, PRPH, PTGIS, RABGEF1, RELN, RPGR, RSU1, RYR3, S100A6, SBSPON, SEC62, SERBP1, SH3BGRL, SH3BGRL2, SHMT1, SLC19A3, SLC6A16,
SLMAP, SMAD6, SORCS1, SORT1, SOX13, SOX8, SPART, SPTBN1, STAU2, STOM, SYNC, SYNE3, SYNM, THOC5, TIMP2, TMEM185A, TMEM47, TPM1, TRDMT1, TRIM36, TRIM7, TRMO, UBE2B, UBE4B, ULK4,
VPS26A, WTIP, WWP2, ZBTB2, ZBTB25

Gene list: PMC5764485-pone.0191244.s005.xlsx-Down Regulated Genes 2fold-Gene SYMBOLS
Study: PMC5764485
